Set: developmental morphology variant
Species: Caenorhabditis elegans
Database: WormEnrichr library Phenotype AutoRIF
Set type: genes linked to the term through PubMed papers that mention both

Genes (14):
aex-3, C56E6.2, ceh-22, hpl-1, hpl-2, htas-1, htz-1, lin-13, mys-1, mys-2, pha-4, sel-12, ssl-1, utx-1
